Gene set: ZNF433 human tf ARCHS4 coexpression
Species: Homo sapiens
Database: Enrichr library ARCHS4 TFs Coexp
Set type: genes whose expression correlates most with the named gene across public RNA-seq samples
Resource: http://amp.pharm.mssm.edu/archs4

Genes (299):
ZNF737, CEP15, PABIR3, TP53BP1, RP11-16E23.4, NLGN3, C1QTNF9, RP11-612J15.3, ZNF57, ZNF91, AKAP9, IKZF4, PTBP2, APLF, OPN1SW, ZNF627, FGF12, ATP6V1A, TENM4, DYNAP, BTF3P10, SLC15A5, ZNF662, ZNF790, ZFP37,
RP11-124L9.1, RPL7P11, GRIN2B, RP11-793H13.12, SBNO1, TPMTP1, AMD1P3, SLC7A14, RP1-145M24.1, MARCHF6, ARPC3P1, KCNB2, STPG1, ST18, LDHAL6CP, RBM4B, REDIC1, RPL5P7, ZNF527, EEF1A1P32, EFCAB6, RP11-278L15.6, AC007390.4, SSBP2, KCNH6,
ZNF347, CCDC171, ZDHHC15, CDK4P1, HNRNPA1P51, GSG1, THAP6, GRIA1, ZNF630, RP11-65B7.2, PAAF1, NFIA, FOXG1, EPPIN, RGPD5, GSTA3, LRRC74BNL, ZMYM5, TULP4, AP000705.8, PTPRO, MMADHC, MED6, ZNF99, ANKRD30BP3,
EFR3B, GTF2IP7, SOX11, TRAPPC2, NCK1, HNRNPA1P65, SNTG1, ATAT1, FRA10AC1, ST13P11, POU5F2, RSPRY1, NDUFA5, RPS10P16, COMMD3-BMI1, NPAP1, ARRDC3, XXBAC-BPG181M17.5, EIF5, IP6K2, SRP9, RUNX1T1, PAPOLG, SHLD2P2, ACTG1P20,
TIMM23B, KIDINS220, SPDYE9, LINC02898, MORF4L1, UBA6, CLEC9A, NAA25, TTC3, HTRA4, CYP2R1, ZNF471, CLLU1, SYF2P2, RP11-409K15.1, GTF2IRD2, CATIP, TTC19, TCF4, RP11-460G11.2, LRRC49, CCDC90B, MAP10, RP4-635E18.9, FER,
TMEM108, ACTR10, RP11-749H20.3, KLHL27, TPMT, MTERF2, BRWD1, OXGR1, CALM2P4, RPL23AP28, EFCAB3, MT1XP1, AC066615.1, LMO3, STMN1, NUDT3, ZDHHC17, CNOT7, ZNF250, PATE4, RANBP6, RO60, EFHC1, LINS1, RP5-1000K24.2,
AL365202.1, CTTNBP2, ATG10, IGFL4, HNRNPA1P72, REV3L, PRDX3P4, RPL29P22, WSB1, AC129778.2, AMPH, CDK3, CSNK1A1, BTBD18, C2orf92, RP11-492D6.3, ZNF292, LRRC41, RP11-155G14.1, USP29, RNF138P1, SPDYE11, PAX6, KLHL20, SPATA6L,
ABC7-42404400C24.1, GINM1, RP11-203I2.2, TRPV3, HCAR1, USP8P1, PSTK, ETNK1, CPLANE1, ZNF286B, C2orf81, CD200, ZNF713, MAP1B, GPR52, ZNF621, ASB4, ACVR2A, RP11-864J10.2, SRGAP1, KLF4P1, LAMTOR3, RP5-1063M23.3, RP11-229P13.2, RP11-515E23.1,
RP11-212F11.1, ZNF37A, EIF4EP1, DNASE1L3, ZNF610, CNOT7P1, HSBP1L1, RP11-455G16.1, NPIPB9, INSL6, PABPC1P11, ZNF841, RBM18, RP11-507K13.6, PDCD6IPP2, RPL5P23, FGF13, SLC25A39P1, FAM76A, SPATA1, ZNF277, GALR1, MDS2, TAF7, ZNF844,
RP11-407P18.1, GDAP1, KCNT2, CDH18, AHI1, FSIP2, F2RL3, JAKMIP2, DCX, RP1-76C18.1, CTD-2554C21.2, SNX4, RFX3, ZC3H10, USP33, AC023271.1, AC110926.4, QRICH2, LGSN, IQCF3, NREP, TMEM236, RP3-403A15.1, VPS50, COMMD3,
CXADR, SLC30A2, C4orf17, KLF7, PTS, RP13-235E23.1, CCT6P2, RP11-115M14.1, EPM2AIP1, ELOVL6, SOX5, ARMH4, NPM1P25, ZNF667, H3-3B, RP4-669P10.19, KLHL9, THAP12P9, RPS3AP50, BTBD8, PTGR2, TUBA1A, RP11-420A21.1, PMCHL2, RP3-415N12.1,
SRGAP3, PCDHA9, HECW1, TPST1, ZNF253, FOXD4L4, DPYSL2, ARB2A, REEP1, NUP54, RP11-43F13.1, MAPK1IP1L, C8orf44-SGK3, KLHL28, C18orf32, USP30, SERTAD4BP, CTD-2666L21.1, SH2D6, SNCAIP, DAAM1, RPL7P45, AP000797.2, IFT81
